Organism: Mus musculus
Source: MSigDB 2026.2.Mm, GO biological process

Members (72):
- Idua (iduronidase, alpha-L)
- Lyve1 (lymphatic vessel endothelial hyaluronan receptor 1)
- Ugdh (UDP-glucose dehydrogenase)
- Stab2 (stabilin 2)
- Uxs1 (UDP-glucuronate decarboxylase 1)
- Pdgfb (platelet derived growth factor subunit B)
- Pdgfrb (platelet derived growth factor receptor, beta polypeptide)
- B3gat3 (beta-1,3-glucuronyltransferase 3)
- Foxc1 (forkhead box C1)
- Abcc5 (ATP-binding cassette, sub-family C member 5)
- B3gat1 (beta-1,3-glucuronyltransferase 1)
- Ext1 (exostosin glycosyltransferase 1)
- Ap2a1 (adaptor-related protein complex 2, alpha 1 subunit)
- Hs3st2 (heparan sulfate (glucosamine) 3-O-sulfotransferase 2)
- Tnfaip6 (tumor necrosis factor alpha induced protein 6)
- Hyal2 (hyaluronoglucosaminidase 2)
- Tgfb1 (transforming growth factor, beta 1)
- Ndst1 (N-deacetylase/N-sulfotransferase (heparan glucosaminyl) 1)
- Nfkb1 (nuclear factor of kappa light polypeptide gene enhancer in B cells 1, p105)
- Ext2 (exostosin glycosyltransferase 2)
- Has2 (hyaluronan synthase 2)
- Tgds (TDP-glucose 4,6-dehydratase)
- Ccnd3 (cyclin D3)
- Hs3st3a1 (heparan sulfate (glucosamine) 3-O-sulfotransferase 3A1)
- Hs3st1 (heparan sulfate (glucosamine) 3-O-sulfotransferase 1)
- Smpd3 (sphingomyelin phosphodiesterase 3, neutral)
- Spam1 (sperm adhesion molecule 1)
- Cd44 (CD44 antigen)
- Cltc (clathrin heavy chain)
- Ndst2 (N-deacetylase/N-sulfotransferase (heparan glucosaminyl) 2)
- Il15 (interleukin 15)
- Fgf2 (fibroblast growth factor 2)
- B3galt6 (UDP-Gal:betaGal beta 1,3-galactosyltransferase, polypeptide 6)
- Pglyrp2 (peptidoglycan recognition protein 2)
- Itih1 (inter-alpha trypsin inhibitor, heavy chain 1)
- Gusb (glucuronidase, beta)
- Pxylp1 (2-phosphoxylose phosphatase 1)
- Lyg2 (lysozyme G-like 2)
- Hs3st3b1 (heparan sulfate (glucosamine) 3-O-sulfotransferase 3B1)
- Hexa (hexosaminidase A)
- B4galt7 (beta-1,4-galactosyltransferase 7)
- Itih3 (inter-alpha trypsin inhibitor, heavy chain 3)
- Cemip (cell migration inducing protein, hyaluronan binding)
- Hmmr (hyaluronan mediated motility receptor (RHAMM))
- Naglu (alpha-N-acetylglucosaminidase (Sanfilippo disease IIIB))
- Itih4 (inter alpha-trypsin inhibitor, heavy chain 4)
- Ptger4 (prostaglandin E receptor 4 (subtype EP4))
- Il1b (interleukin 1 beta)
- Pglyrp3 (peptidoglycan recognition protein 3)
- Gns (glucosamine (N-acetyl)-6-sulfatase)
- Has3 (hyaluronan synthase 3)
- Xylt2 (xylosyltransferase II)
- Hyal3 (hyaluronoglucosaminidase 3)
- Habp4 (hyaluronic acid binding protein 4)
- Itih6 (inter-alpha-trypsin inhibitor heavy chain family member 6)
- Egf (epidermal growth factor)
- Xylt1 (xylosyltransferase 1)
- Hexb (hexosaminidase B)
- Lyg1 (lysozyme G-like 1)
- Ids (iduronate 2-sulfatase)
- Sgsh (N-sulfoglucosamine sulfohydrolase (sulfamidase))
- Cln6 (ceroid-lipofuscinosis, neuronal 6)
- Itih5 (inter-alpha-trypsin inhibitor, heavy chain 5)
- Pglyrp1 (peptidoglycan recognition protein 1)
- Cemip2 (cell migration inducing hyaluronidase 2)
- Slc9a1 (solute carrier family 9 (sodium/hydrogen exchanger), member 1)
- Hyal5 (hyaluronoglucosaminidase 5)
- Hyal4 (hyaluronoglucosaminidase 4)
- Itih2 (inter-alpha trypsin inhibitor, heavy chain 2)
- Pglyrp4 (peptidoglycan recognition protein 4)
- Has1 (hyaluronan synthase 1)
- Hyal1 (hyaluronoglucosaminidase 1)

Gene list: GOBP_GLYCOSAMINOGLYCAN_METABOLIC_PROCESS
glycosaminoglycan metabolic process
Exact source: GO:0030203
